# USF2 K562 HG19

Organism: Homo sapiens
Source: ChEA3, ENCODE ChIP-seq library
Content: genes bound by the factor in one ENCODE ChIP-seq experiment

Putative targets (1830):
CCNB1, TNFRSF21, ALDH3A2, DCAF10, PRMT3, VPS13C, AKAP11, EEPD1, ATP6V1C1, SNX29, SDF4, WDR6, ARPC5, VMA22, EBP, FNIP1, CEP95, PRPF19, NUP98, NEURL2, MIR4276, INSIG1, MCM7, MAD2L1, CNOT4,
FAM117A, LARP7, WDR77, UBAP2L, GNL3L, UGT8, STX5, RAD51D, EZR, RGS5, RIT1, CYTH3, GET4, CHIC1, MIMS1, CKAP5, EMC2, ARHGEF10, KMT2E-AS1, MICAL2, TCEANC, THRAP3, FKBP14, GNS, TMEM126A,
PMS2P4, RNF146, SIRAL1, CSTB, TRMT112, MIR3190, CEP63, AIMP2, KIFC3, HPD, HOXC9, SMYD4, CRB3, CCDC28A, DHDDS, NR6A1, DDX28, SIRT1, NPY1R, LMTK2, CKLF-CMTM1, RTEL1, WDSUB1, SNORD74, H2AC17,
RABEP1, TMEM108, CNOT1, PECR, WDR4, NCKAP1, PIGS, SEPHS2, OGDHL, EIF4B, PRPF3, EIF2B1, DUSP23, SFT2D3, RAD54B, ANKHD1-EIF4EBP3, KLHL32, RFC4, DYM, MCRIP1, GBA1LP, VPS18, RFX1, FOXD1, PAF1,
MIR3928, ZNF207, PPP1R3D, NSUN2, MAFF, TOGARAM1, TLE3, AARS1, PINX1, USP2, ATF7, QTRT1, SAE1, BRCA1, TMEM102, TXLNG, FAM168B, TMEM87A, TMEM126B, NUP205, BAX, ATP23, ANKRD30BL, MCM2, RAD23A,
MRPS18C, CPEB4, CHD9, PKN1, DBF4, DNAAF5, H3C10, MTCH2, STAG3L4, GPR176, ATP6V1A, ABHD11, PDP2, UTP11, PRPF39, INO80, H4C3, ZFP36, COL6A4P1, FBXL5, SNORD37, PCGF2, CCDC61, RABEPK, PGAP2,
DERL3, PKNOX1, HNRNPH3, HNRNPUL1, ATP5MC1, ATP5ME, CCDC47, ARL3, RCAN1, SFXN4, EME1, HIF1A, GEMIN7, PDP1, OTUD3, BPTF, ABHD8, RAD51C, H2AC7, PCGF1, UBE2V2, XRCC3, TRNAU1AP, NDUFA5, ZFYVE21,
ATP7A, H3C2, MIR17HG, COMMD3-BMI1, DEPDC7, SCARB2, PPM1D, INTU, CANX, MIR632, HEATR1, TBCEL, RRAGB, MCM8, DNAJB12, BCAS3, EMC9, POLR2M, BEX4, ARMC10, ZNF317, ZNF789, OSBPL8, CATSPERD, TGFBRAP1,
MATCAP2, CEP192, FAABTP, ABCA17P, NPHP4, FOS, HACL2, SNIP1, NPRL2, STX2, NPL, TAF1A, HOOK2, PNO1, PRELID1, ATG5, GNB2, PRPF31, NDUFA7, CHTOP, SHMT1, NUCLEOLIN, THUMPD2, GART, ATXN1L,
DHX34, SWSAP1, SLC26A2, UBE2S, SLC25A51, WDR43, SPPL3, CNPY3, STOM, TCEAL1, TRMT44, EMC1, SLC39A13, ADAM10, MXD4, SETMAR, SNORD48, VILL, TBC1D17, ZBTB25, RPA1, TOP1, NAT10, ZMYND8, LAMP1,
PAFAH2, HNRNPA3, NAPA, COPZ1, AMMECR1L, DDX55, RNF138, DDX18, ABHD17B, PET117, CMTR2, PIKFYVE, RO60, STARD10, ZFYVE26, CDK5RAP3, LTN1, YTHDF1, OGT, URGCP, RBBP6, CHEK2, H4C8, NUFIP2, USP32,
ATP6V0C, ERAP1, TRIM11, GUF1, MTCH1, AP5Z1, SNORD7, SSR1, NAA50, TLCD1, MIR4687, FAM13A, RAP1GAP, CLCN7, DUSP1, SNX30, TM9SF4, VEZT, DECR2, PMEL, WASHC5, PRDX6, MAST3, GCHFR, ATXN2,
SCRN2, RELL1, ELK1, CISD1, EIF3A, SLC38A1, H2BC26, KYAT3, ANXA6, NBPF1, MCUR1, SNORD104, INTS8, SLC26A11, TTC4, PIAS4, PIP5K1A, CLN6, NTMT1, WIPI1, RBM42, PTGES2, APRT, GLOD4, U2SURP,
ACOX1, MEA1, LAMTOR3, TMEM14C, MIR451B, PTPDC1, FAM3C, TPR, GTF3C4, DCK, BLOC1S6, CCDC148, TMEM116, CKLF, EIF3K, SMIM26, ZNF202, GNL2, TBC1D20, AMDHD2, ALDOA, SON, GLYR1, MRPS22, REXO1,
RLF, HNRNPL, CD55, KLF9, SOCS5, YBX1, BLOC1S3, KCTD5, FLYWCH2, HNRNPDL, FAM76A, RNF145, VIPR1, UBXN1, DVL2, HOXB6, NF2, ATF4, KPNA3, TBC1D15, ATXN3, CFDP1, GALT, GFOD1, PRRC2C,
DBI, UNC93B1, VPS26C, ZNF74, TOR3A, NMNAT3, YTHDC2, ULK3, PHF8, PUS7, DNAJC2, DPAGT1, JMY, PPP2R3C, KAT7, FUNDC2, PCM1, DLG1, C1D, KCNAB2, THAP6, PALMD, EGR3, VPS11, LETMD1,
PUS3, UTP3, PEX7, SNRNP48, ZNF324, RIDA, AKR1A1, SFXN2, IPO13, H2AC25, MRS2, RPUSD4, DCAF6, DACT3, DNAJC12, KAT5, TECR, H3C4, DNAAF19, SLC37A3, TNFRSF8, RTF1, UBE2B, MYL12A, GBX2,
BOLA1, GTF2H1, RPLP2, MIR636, TBK1, CDC25B, TIAL1, SDHC, PPIG, TEF, MFSD1, KIDINS220, SLC35B2, SLC33A2, MMUT, OSBP, FLCN, RPL23, CAD, CTSF, MRPS14, MAT2A, POLR3E, NSMCE2, SNORA70,
POLR1B, ATG14, EIF2S1, ELP3, KHDRBS1, MRM3, ADNP2, M6PR, SEPSECS, ALG1, HOXC13, RAPGEF6, CLUH, ATP6V1H, RUSC1-AS1, CC2D1B, NNT, CLTC, IGF2BP3, SMCR8, EIF1B-AS1, MRPL17, NPTN, POGK, CCDC116,
LRPPRC, ZRANB2-AS1, LIN54, THAP7, DOLPP1, ARMCX3, HAGH, IL4I1, NME1-NME2, FNTA, TEKT4P2, HLTF, OSTM1, ACTG1, RNF187, ASPH, VPS13B, RBM15B, NR1D1, MID1IP1, TIMELESS, HNRNPD, PDE12, MTMR8, SOD1,
EEF2, KHK, SPTLC2, NUP54, LIN28B, SLC35H1, DBP, GMFB, MRPL30, EP400P1, SLC22A4, CUL5, WEE1, MIR142, STT3A, CYCS, STX6, VPS16, APEX1, CYB561D2, ADCY10, TRIM55, ADAMTS6, NR1D2, SLC25A38,
SCAF11, ULK4, FOXRED1, ILF3, TATDN2, ARL2, PACRGL, SLC39A8, TMEM68, L2HGDH, ADAMTS3, URB2, SRPRA, EIF4H, INTS6, PKN2, CD164, TXLNA, COG5, DHX40, KDM6A, MRPL15, ATP6V1F, EARS2, SEC14L1,
FSCN1, ACTR6, LDHB, DESI2, MAPK1, NME4, TCHP, ALDH16A1, WASHC2EP, WWP2, BCAP29, STK25, GRB2, PIM2, MAPK8IP1, NUP62CL, UCKL1, UBE2Q1, ST6GALNAC3, PBXIP1, PNPO, DHODH, ZNF263, TIMM10, APBB3,
TMEM192, LAPTM4A, ZNF512, ZC2HC1C, PRORP, HSDL1, UVSSA, THADA, ARL2-SNX15, POLE3, VPS37B, GGA2, MLX, SDR39U1, EBAG9, BIRC6, CCN1, COQ8A, PDIA4, RPL19, RMND1, D2HGDH, ACCS, SUMF1, ATP6V0B,
COX5A, MICU1, PUM1, SNORD78, NFX1, MEPCE, SDHB, MLXIP, AKAP10, ZC3H11A, STK4, RNF19B, TRIM38, CACYBP, KLHL24, YAF2, MXD3, SLC25A46, COX18, AKIRIN2, PDHB, TRAF5, NUP188, DCTN4, MIR4732,
PPM1K, SNX16, PTBP1, KDM4A, NBR2, OXNAD1, COQ7, CRCP, RTEL1-TNFRSF6B, EEF2K, DFFA, PLEKHA6, NDE1, SSBP1, GPSM2, TTC33, MINDY2, ACTN2, FAM47E, TDRD3, QSOX2, TSC1, MAST2, ZBTB2, RAD9A,
FBXO31, GGT6, FAF1, USP14, RBM43, CUTA, TP53INP1, HPS3, LZTS2, ARFGAP3, GIGYF2, OGFOD2, MRPL36, ODAD3, VPS26A, SNORD44, EXOSC5, RPIA, FUS, ZNF408, ANKRD13C, PNPLA7, PC, THAP8, ADCK1,
HOXD9, UTP18, EIF5A2, BCL7C, PCBP1-AS1, ATIC, MTHFR, LMNB1, TRMT2A, ATP6V1G1, CHSY1, TFB2M, LNPK, SNRPC, CD320, SRM, SLC13A3, MFSD11, RPS13, CD46, PRDX4, P2RY1, CDK2AP1, OSGIN1, FIS1,
WDR75, DDX31, SRRT, ST7, H2BC17, ALDH4A1, MBNL1-AS1, POGLUT1, COQ4, GATD1, RPL13A, RAD50, CCNB2, NUP62, THAP5, FOXRED2, TPRN, ARFGEF2, SLC35A4, MITD1, PTPRS, SNHG7, BHLHE40, COA7, RFESD,
ANAPC13, ZNF628, TASOR2, RAB31, HOXB7, IMP4, PDCD6, RBBP4, DPH3, CHPT1, KLHL22, ATG16L1, YWHAZ, ACAD9, MRPL34, FN3K, SPRYD4, IGF2R, NUP133, PAIP2, FNDC3B, CEP97, HCFC2, SACK1G, SETD6,
EIF2A, MST1P2, CDK7, ZNF668, PIP4P1, FUBP3, NARF, LENG8, SNX5, MIR301B, LATS2, EBNA1BP2, PLCG1, MFHAS1, RBM15, TSEN2, TAF5L, SPOP, TASP1, SCYL1, UBE2D3, ZNF706, MIPEP, ATP6AP1, CCNG2,
WDR36, H3C12, LIG3, MRM1, MAP1LC3B2, MRPL37, G6PC3, TMEM183A, DIMT1, PAK1IP1, SEC24A, THUMPD3, TIMM13, CYB5D1, RAB24, METTL1, ZNF181, CD2BP2, CMIP, EIF1B, TRNT1, UTP14A, ZNF292, PRPF6, ERCC6,
RFC1, NDUFS7, SERPINB9, RAET1K, BLOC1S1, HOXB2, MRPL48, XKR9, MOB2, PLBD2, NUP155, PDCD6IP, TYW1B, NUS1, XYLB, GUSBP11, TAF12, DHCR7, UBXN8, FBXW4, ATP6V0E2, MPV17, ZP3, FRG1, THOC6,
GUSB, PLA2G12A, PYCR2, CBX6, EPM2A, COMTD1, ACHE, NAA38, VPS35, USP6NL, PANK3, TRAPPC8, PPP3R1, IFNAR2, DGKH, WASHC2A, RAB3IL1, TAF1, CTSD, TCN2, ETF1, SLC12A7, NRAS, EIF3F, ARMCX6,
RNF5P1, KLF11, ZRANB3, EIF4G1, FLOT2, ANKRD13C-DT, TMEM43, ST13, ZSCAN29, CCNYL1, ANKRA2, KAT6A, CTNS, HBBP1, DSCC1, PPP1R13L, LMOD1, MTHFD2L, NADK2, BFAR, TOP3A, GLA, PELP1, VPS50, SRSF6,
SLC2A13, FMR1, SLC25A33, SLC31A2, NOP10, NAGLU, SNORD26, ST3GAL3, MIR933, POC1A, UBAP2, CFL2, GTF3C6, UVRAG, DXO, HMGXB3, ANKRD12, UBASH3A, NAMPT, CERS6, TMEM222, NFATC3, SCAP, LINC00471, METTL23,
ZNF678, MEGF9, SPTLC1, ACAP2, FDX2, WDR19, HERPUD1, ZNF318, HDAC5, PGAP6, ROCK1P1, FUCA2, DAZAP2, LGALS8-AS1, PSME3IP1, UQCR11, JMJD6, ZNF775, ZNF526, KLHL12, SC5D, PIAS2, CCAR1, TRPC4AP, LZTFL1,
PRPSAP2, TGFB2, SNAP29, KIAA1586, GEMIN8, POT1, PNISR, PCED1A, DNAJC11, SNX8, ZNF681, MRPL45, EPM2AIP1, BRPF1, SLC43A1, BTK, NOL8, SLC50A1, NOM1, CSAG1, TENT5B, H2BC15, NFKBIB, SIAH1, HSD11B1L,
DUSP13B, HSPA5, PTER, RNF139, GNAI3, FAHD1, TAF4B, ZNF507, NEMP1, NDUFAF4, MIR484, HSCB, COMMD4, BUB3, NECAP2, IPO7, SERP1, MIR3678, DNLZ, RBX1, SNRPE, ZNF266, SYPL1, GK, RAB21,
ASH2L, TAF6, DLX2, ASPSCR1, ARPC1A, DIAPH1, POLE4, TCERG1, TMEM219, SCAMP3, TDG, TMEM120A, SNORA26, SCPEP1, BROX, SMC3, METAP1D, TLE6, FAM32A, SPG11, LRRC8D, TPI1, HDLBP, SLC35D4, SMNDC1,
ZBTB26, UBFD1, OTUB1, PHKG2, XRRA1, SUB1, TFCP2, HDAC2, LONP1, MMS19, SLC35A5, SKIC3, MAD2L1BP, TSC2, ZNF688, GOLGA4, TRPV3, PPT1, GTF2A1, PRMT1, SNX2, VPS33A, SNF8, DDX3X, PINK1,
RNASEK, RAB36, ZNF771, MRPL55, ACP2, LAMTOR5, COMMD9, NRBF2, GTPBP3, TSLIG1, INTS6L, MRPL45P2, SLC9A8, PTK2B, EXOC1, ZNF598, EPG5, DNAI2, PES1, RHEBL1, LRRC61, TMEM232, TRAPPC2L, SKAP2, MIR3143,
WDR89, CCDC9, PATL1, B3GNT3, HEXA, ZNF815P, LNP1, ZFR, OTUD1, SH2B3, CYP4V2, ZNHIT1, AMPD2, SNRPA1, DRC3, SRFBP1, KIAA0513, PPP1R3E, INPP5B, CDK2, SLC39A1, CD63, PHF20, EGR1, GALNT5,
TMEM168, TOR1A, CHMP4A, ZNF767P, LAPTM4B, SLC39A11, GIT2, WBP2, CNDP2, HSPBAP1, ZNF280A, MCOLN1, PLD3, SNX15, RGL1, DENND6A, MIR639, CEP120, PTP4A2, DDX42, SARS1, GLE1, ARRDC4, POLH, NMNAT1,
YPEL1, LRRC47, USO1, ASNSD1, RAD17, EIF2B3, SNORA24, NME3, CDK20, SH3GL1, FLAD1, RELB, UBE2A, METTL8, H2AZ1, TAF6L, TRIM33, BEX2, HELQ, IER5, RETREG2, SNX13, SEPTIN2, IP6K1, DNAJB9,
NUF2, TRIP6, MIR611, MIR3193, FDFT1, TXNL1, TIMCC, SSU72, LRRC56, TRIM37, USP36, STRBP, EIF4A1, POLRMT, PLIN2, EPC2, APOE, ZNF595, COMMD3, SRCAP, VPS41, DDX21, USP31, NEK7, PPFIBP2,
DCAF11, ZZZ3, BPGM, YWHAQ, BOD1, USP28, KMT2E, ATP5PB, DHX37, NOL10, CLK4, TSNARE1, EIPR1, ATL2, CAP1, ZC3H18, DRC9, PRPF8, FASTKD4, DNAJC16, UBE2T, TDP2, UNG, SRD5A1, PLEKHH3,
ZNHIT6, MCCC1, CYB5R5, PSME3, AATF, DEPDC1, SYPL2, ANGEL1, ATG3, POLR3C, AASDH, PI4KA, FOXP4, CORO7-PAM16, CNPY4, PSMD9, OR8G2P, ATXN7L3, VPS37C, AFF4, RPS28, NUDT9, ARHGAP45, ZNF569, HBP1,
SNORD77, UPF2, IL34, SLC38A7, MXRA8, PLCG2, TPMT, HNRNPH2, SNORA50C, PPP1R12B, SNRPA, TSR2, PCNA-AS1, LONRF3, FDPS, LAMTOR1, CREB3L4, MRPL53, MTERF3, TSN, DNAJB1, TIMM44, CCPG1, CENPM, TMEM185B,
EGLN2, CENPU, NOC3L, PPA1, AP4M1, KRT8, ZNF799, EIF4A2, MAPK3, ZNF837, NUDCD3, GATB, TTLL11, MAP1LC3B, COPE, RANBP1, KDM4C, GMNN, SLC60A2, AFG1L, ATF7IP2, TMED10, NIBAN1, U2AF1, GAA,
RNU11, CAPN10, TESK2, HERC1, CBR1, TMEM69, CALR, ANAPC1, HOXC10, SUMO3, RAB7A, CAPN7, RPL41, VMA12, MSH4, ATP5MF-PTCD1, TCEAL8, GAS5, ZC3HAV1, MED15, SGO1, SLC16A1, RC3H2, ZBTB11, HSPB6,
PRDX5, ENO1-AS1, CCT4, RCBTB1, PLA2G4C, RNF181, RCC2, RGL2, SCARNA16, MCCC2, BICD1, PAGE5, ZNF280D, TIMM8A, RPL37, AKAP8, NR3C2, DHX35, HTATIP2, DOLK, ARHGAP12, ACOT13, UNC79, CHAF1A, SNORD28,
PACC1, PUS1, AP3D1, PRKCSH, SLC7A11, ZCCHC7, HOXB4, SCAMP4, TPD52L2, CEP57L1, TOMM20, RAD9B, SRSF3, FEN1, CCT3, TFPT, BIRC2, TNKS2, ACY1, SPOCD1, EIF4EBP3, B3GALNT2, AGBL3, NAA40, ARMC9,
THNSL1, POLDIP2, ACTL8, XPNPEP3, UTP20, PPID, KPTN, ANLN, UBA52, POLI, HNRNPA1L2, XRCC4, ZMAT3, RPS26, RNF44, PHF20L1, PCED1B, DMAC2L, ABCB6, CFAP57, GPATCH3, ZMYM6, PSAP, ZC3H10, TRIM35,
PPIL2, BLM, DNAJC13, ZNF718, UTP15, SNORD101, SCLY, LMLN, RPF2, DHPS, CRY1, COMMD10, SPCS2, ORAI1, CCDC93, ESYT1, SLC25A36, CAHM, LPXN, REXO2, FBXL2, OLMALINC, GALNS, VPS8, H2BC5,
MAFG, CTSB, OSBPL1A, EPB41, UBE2D4, RAD51, UBXN6, ZNF485, DOHH, STX16, FLNC, SLC25A6, RPL31, AP1S2, OIP5-AS1, ARSK, UIMC1, SLC33A1, ZBTB21, BRF2, KCNH4, PROCA1, CLN3, NME1, ARL4A,
SLC19A2, MAGEA12, RREB1, NOL7, TRMT1, NASP, HADH, HMGN2, RCHY1, ISG20, MLH1, ASXL2, CENPQ, ID1, PRAME, MRPL40, VPS29, MAPRE1, CD8A, SLC11A2, TRUB2, NCOA6, VAPA, SF3B1, PSMB3,
SNRNP25, KDM3A, PDE8A, CENPF, RPS12, KLHL28, ROPN1L, UBXN7, ENOPH1, ALKBH2, RCCD1, STK17B, SGTA, HSPA4L, GDPD3, RBM6, NUP214, SECISBP2, NUCKS1, HINFP, MIR130B, LACTB2, SCFD2, LMNA, RAI14,
DDAH2, ERGIC3, GOPC, PAGE4, SLC2A8, BRCA2, GRN, TEX10, H2AC21, SGSH, IRF9, GET3, CEP162, RALGDS, REPIN1, ISOC2, ZBTB17, DDX5, FDXR, EYA3, ANKHD1, CISD2, MARCHF8, EXOSC2, CDC42SE2,
WASHC4, CLPB, CAMLG, ZNRF2, GTPBP10, PIP4K2C, UTP25, DYRK1B, UCK2, FRG1BP, ABCF2, ATPAF2, WSB1, ADK, TOM1L2, ATP6V0D1, KIF2A, VAC14, RPL13AP5, GRPEL2, COMMD8, SLC39A14, PMS2, GNPTG, SNAI1,
PLOD3, UBR5, MIR3191, DYNLT2, OXSR1, CALB1, ATL3, MYO9A, AP3M1, ARAP1, ZNF669, STAU1, XRN2, TET1, ANXA11, SNHG20, SLC35E3, POLR3A, NUDT8, CIPC, ASCC2, TBCB, ATF6B, MTM1, POLR2I,
MILIP, MAX, PSMA5, ATP6V1D, VMA21, AFG3L2, LRRC58, VRK2, MAN1B1, TRAPPC3, NRDC, AVL9, GPRASP3, SEC11C, PEPD, AKT1S1, UBE4B, MLF1, MIR130A, ITFG2, PCF11, CTSA, KDM4B, RBMXL1, CNPY2,
TEN1-CDK3, NOCT, FGGY, PIERCE2, BCL6, SNORA48, ALG6, SRSF7, TIPARP, RPL26L1, GNA13, DAZAP1, MIR4522, CHCHD3, ETV1, THAP7-AS1, CLIC4, KLF15, ERP29, MTERF2, PTPN1, ATP5MF, FOXM1, UROD, WASHC2C,
DHRS2, TADA1, RSPH1, HEXIM1, CCDC126, HS1BP3, HNRNPM, PTCH1, TRIM25, CCDC124, MIR3917, EEA1, SLC61A1, SEC23IP, TBC1D13, TPCN1, PAFAH1B3, KPNA4, MIR451A, PLEKHJ1, DNAJC30, DDIT3, DNA2, CORO7, FBXO33,
MIR4470, DDX50, PHC3, RPS20, GOLGA2, PHLDA2, HLA-E, GADD45G, SHPK, RNF34, TUBB4B, SYNRG, HPS5, RNF40, SAV1, ADAR, TBC1D5, MMAB, GNPDA1, ZBTB37, ATF7IP, RBM19, KLHDC3, MRPL22, H4C9,
MAPK12, CDC27, DHX58, MSTO1, CENPP, ARHGAP4, STX16-NPEPL1, STAT6, TUBA1C, PIGP, ACIN1, NRROS, AGTRAP, SRRM1, RGS9BP, FBXL13, BNIP3L, MIR4449, RRAGC, CBX8, DDX49, ZNF93, DPP7, PPM1H, ACTR3B,
ORAI2, ZNF322, SLC25A13, MON1A, USP20, IPO4, UFSP2, MED23, LIN52, SIRT2, LYL1, RIOK3, FGD6, MIR144, CIRBP-AS1, PTPN23, DCLRE1A, ARHGAP1, SNORA16A, EFTUD2, CTIF, SMG1, XPO5, TMED1, OSGEP,
LAP3, ATF1, RNFT2, OSBPL2, CD59, SMIM11, LMAN2, TBCE, TMEM52, B3GALT6, H4C5, RAB29, TRMT61B, PRKAR2B, ENO1, SNORD27, MRPL24, SF3A2, TTC3, HSPA9, MDN1, ATP6V1E1, ETFA, VGF, MED28,
TAF8, EML4, INO80C, NAGPA, MTSS2, PTDSS1, ICAM1, REV1, RNF115, CENPA, ANO8, DNAAF1, MAK16, TIPE1, DNAJC8, MBD5, SSR3, SNORD52, COPS7A, RPSA, ESF1, CDCA4, LDHA, SYT5, DNAAF10,
TRPM7, MKNK1, B3GNT9, BTBD7, GNB1L, SUPV3L1, TPP1, HMGCL, TUT1, SWI5, TMEM167A, CNST, NTHL1, SLC36A1, POLR3K, PLA2G6, MRTO4, GOLGA5, B3GAT3, RAB11FIP1, SPG21, STMN1, TAGLN2, TPP2, YDJC,
AIDA, MTDH, MRPL27, MORC2, TOMM70, ICE2, AVPI1, RNMT, CCNT1, ATP6V0E1, BUD23, FER1L6-AS1, MED24, TMEM131, STK11, CHM, ZMIZ1, CLCN6, SLC25A31, RNU4ATAC, PDX1, RNF185, ADAT3, TRAPPC6A, SLC25A32,
CHCHD4, SLC16A13, HPS1, PLD6, ACOX3, PPM1G, TEN1, MIR4519, NEU1, LSM5, HSF2, TMEM183BP, ATM, PPIH, TELO2, STAG3, ZBTB40, TRMT6, PLEKHF2, POP1, RAB3GAP2, DDX54, TMEM169, DIP2B, AGPAT1,
SPNS1, TRIM44, MTHFD2, TRAM2, B3GALT2, RAPGEF3, CFAP221, PICALM, WTAP, HNRNPA2B1, ZBTB24, BTF3L4, ADIPOR1, H3C7, SLC25A40, USP47, LUC7L2, MIEN1, SETDB1, RSPRY1, GTF2H3, GIPC1, ABCA3, OLA1, CDK4,
HCFC1R1, SUPT16H, CCDC86, SLC20A1, GYG1
